Organism: Homo sapiens
Source: Harmonizome dataset Pathway Commons Protein-Protein Interactions
Set type: interacting protein
Association: protein-protein associations from low-throughput or high-throughput protein-protein interaction data
Measurement: association by data aggregation

Genes (14):
- TMX2 (thioredoxin related transmembrane protein 2)
- NRF1 (nuclear respiratory factor 1)
- RELB (RELB proto-oncogene, NF-kB subunit)
- COMMD3 (COMM domain containing 3)
- NFKB1 (nuclear factor kappa B subunit 1)
- COXFA4L2 (cytochrome c oxidase hypoxia associated subunit FA4L2)
- RELA (RELA proto-oncogene, NF-kB subunit)
- COMMD7 (COMM domain containing 7)
- CUL1 (cullin 1)
- COMMD1 (copper metabolism domain containing 1)
- CUL3 (cullin 3)
- COMMD10 (COMM domain containing 10)
- AKR1C1 (aldo-keto reductase family 1 member C1)
- UBC (ubiquitin C)

Set: COMMD8
COMM domain containing 8.  (NCBI Entrez Gene Database, 54951)
Link: http://www.ncbi.nlm.nih.gov/gene/54951
